Organism: Homo sapiens
Source: miEAA, NPInter precursor

microRNAs (2):
- hsa-mir-32
- hsa-mir-222

microRNA set: CCT5
